# protein methylation

Organism: Xenopus laevis
Source: Gene Ontology annotations
Aspect: biological process
Evidence codes: IDA direct assay

The addition of a methyl group to a protein amino acid. A methyl group is derived from methane by the removal of a hydrogen atom.

Genes annotated directly (1):
- prdm12.L (PR domain containing 12 L homeolog): acts upstream of or within, IDA PMID:26005867

Further genes annotated to more specific terms (7):
ntmt1.L, smyd2.S, smyd2.L, ntmt1.S, atpsckmt.S, setd6.L, ndufaf7.S

Identifier: GO:0006479
Synonyms: protein amino acid methylation
Parent terms: is a protein alkylation; is a macromolecule methylation
Child terms with annotated genes: N-terminal protein amino acid methylation (2); peptidyl-lysine methylation (4); peptidyl-arginine methylation (1)
